# D-lactate dehydrogenase (NAD+) activity

Organism: Dictyostelium discoideum
Source: Gene Ontology annotations
Aspect: molecular function
Evidence codes: IBA biological aspect of ancestor; IEA electronic annotation; ISS sequence or structural similarity

Catalysis of the reaction: (R)-lactate + NAD+ = H+ + NADH + pyruvate.

Genes annotated directly (2):
- DDB_G0270806 (hypothetical protein): enables, IBA
- ldhA (D-lactate dehydrogenase): enables, IEA; ISS

Identifier: GO:0008720
Parent terms: is a D-lactate dehydrogenase activity; is a (2R)-2-hydroxyacid dehydrogenase (NAD+) activity
